Organism: Saccharomyces cerevisiae S288C
Source: Saccharomyces Genome Database phenotype annotations

Genes whose perturbation gives this phenotype (26):
- UPC2 (Upc2p): null, systematic mutation set PMID:11943786
- TBS1 (Tbs1p): null, systematic mutation set PMID:11943786
- URC2 (Urc2p): null, systematic mutation set PMID:11943786
- TOG1 (Tog1p): null, systematic mutation set PMID:11943786
- ERT1 (Ert1p): null, systematic mutation set PMID:11943786
- RDS2 (gluconeogenesis transcription factor RDS2): null, systematic mutation set PMID:11943786
- GSM1 (Zn(II)2Cys6 transcription factor GSM1): null, systematic mutation set PMID:11943786
- CLN3 (cyclin CLN3): activation, classical genetics PMID:11290704; null, classical genetics PMID:11290704
- YLL054C (uncharacterized protein): null, systematic mutation set PMID:11943786
- SEF1 (Sef1p): null, systematic mutation set PMID:11943786
- PDR8 (Pdr8p): null, systematic mutation set PMID:11943786
- THI2 (Thi2p): null, systematic mutation set PMID:11943786
- WAR1 (War1p): null, systematic mutation set PMID:11943786
- EDS1 (Eds1p): null, systematic mutation set PMID:11943786
- YRM1 (Yrm1p): null, systematic mutation set PMID:11943786
- SIP4 (Sip4p): null, systematic mutation set PMID:11943786
- LTV1 (ribosome biogenesis protein LTV1): null, classical genetics PMID:15611164
- YJL206C (uncharacterized protein): null, systematic mutation set PMID:11943786
- YPR196W (putative maltose-responsive transcription factor): null, systematic mutation set PMID:11943786
- YAR1 (Yar1p): null, classical genetics PMID:15611164
- PUL4 (Pul4p): null, systematic mutation set PMID:11943786
- ARO80 (Aro80p): null, systematic mutation set PMID:11943786
- YLR278C (uncharacterized protein): null, systematic mutation set PMID:11943786
- OAF3 (Oaf3p): null, systematic mutation set PMID:11943786
- ZNF1 (DNA-binding domain containing protein): null, systematic mutation set PMID:11943786
- STB4 (Stb4p): null, systematic mutation set PMID:11943786

Phenotype: resistance to chemicals: normal (cycloheximide)
Parent terms: is a resistance to chemicals: normal
